GO term: protein antigen binding
Species: Sus scrofa
Database: Gene Ontology annotations
Description: Binding to a protein antigen.
Identifier: GO:1990405
Parent terms: is a antigen binding; is a protein binding
Aspect: molecular function
Evidence codes: IEA electronic annotation

Genes annotated directly (3):
- LCK (LCK proto-oncogene, Src family tyrosine kinase): enables, IEA
- PPP2R1A (protein phosphatase 2 scaffold subunit Aalpha): enables, IEA
- KLRD1 (killer cell lectin like receptor D1): enables, IEA
